Organism: Homo sapiens
Source: GeneSigDB
Tissue: Stem Cell
Study organism: Human
Platform: Custom cDNA Array
Source paper: PMID 18199535, SuppTable41

Genes (19):
NDST1 LBR CEP15 MYB ARHGEF17 MFNG CRIP2 PDLIM7 ACAA1 RAI14 KIFC3 BCL11A GTF3A MFSD6 ZNF253 MLF1 INPPL1 TSPAN4 LAPTM4B

Signature: StemCell_Amundson08_19genes
SuppTable 4. Genes with Basal expression distinguishing cell lines with low D(0)
